Gene set: depressed
Species: Homo sapiens
Database: Harmonizome dataset GeneRIF Biological Term Annotations
Set type: biological term
Association: gene-biological term associations from literature-supported statements describing functions of genes
Measurement: association by literature curation

Genes (104):
- MTHFR (methylenetetrahydrofolate reductase)
- VGF (VGF nerve growth factor inducible)
- IL6R (interleukin 6 receptor)
- FGFR1 (fibroblast growth factor receptor 1)
- FN1 (fibronectin 1)
- ADRB1 (adrenoceptor beta 1)
- FLT4 (fms related receptor tyrosine kinase 4)
- PLCE1 (phospholipase C epsilon 1)
- QKI (QKI, KH domain containing RNA binding)
- AKT1 (AKT serine/threonine kinase 1)
- HTR2A (5-hydroxytryptamine receptor 2A)
- MTOR (mechanistic target of rapamycin kinase)
- ITGB1 (integrin subunit beta 1)
- HP (haptoglobin)
- NPPB (natriuretic peptide B)
- CYP2D6 (cytochrome P450 family 2 subfamily D member 6 (gene/pseudogene))
- DPP4 (dipeptidyl peptidase 4)
- KL (klotho)
- TNFSF10 (TNF superfamily member 10)
- NPM1 (nucleophosmin 1)
- MAPT (microtubule associated protein tau)
- SLC17A7 (solute carrier family 17 member 7)
- KRAS (KRas proto-oncogene, GTPase)
- POMT2 (protein O-mannosyltransferase 2)
- TP53 (tumor protein p53)
- LEPQTL1 (Leptin, serum levels of)
- TPH2 (tryptophan hydroxylase 2)
- AVP (arginine vasopressin)
- C3 (complement C3)
- DUSP1 (dual specificity phosphatase 1)
- CRP (C-reactive protein)
- TLR3 (toll like receptor 3)
- SFN (stratifin)
- PPP3CB (protein phosphatase 3 catalytic subunit beta)
- MYBPC3 (myosin binding protein C3)
- PAPPA (pappalysin 1)
- C5 (complement C5)
- CDH1 (cadherin 1)
- HTR1A (5-hydroxytryptamine receptor 1A)
- COMT (catechol-O-methyltransferase)
- LCN2 (lipocalin 2)
- SLC39A4 (solute carrier family 39 member 4)
- ATF5 (activating transcription factor 5)
- GAD1 (glutamate decarboxylase 1)
- BDNF (brain derived neurotrophic factor)
- DRD2 (dopamine receptor D2)
- IL4 (interleukin 4)
- UCP3 (uncoupling protein 3)
- NCAM1 (neural cell adhesion molecule 1)
- GNAS (GNAS complex locus)
- VEGFA (vascular endothelial growth factor A)
- FRG1 (FSHD region gene 1)
- PRKACB (protein kinase cAMP-activated catalytic subunit beta)
- NUCB2 (nucleobindin 2)
- CYP1A2 (cytochrome P450 family 1 subfamily A member 2)
- CNR2 (cannabinoid receptor 2)
- DRD4 (dopamine receptor D4)
- CNR1 (cannabinoid receptor 1)
- IFNG (interferon gamma)
- PTGDS (prostaglandin D2 synthase)
- IL6 (interleukin 6)
- NOS1 (nitric oxide synthase 1)
- GDF15 (growth differentiation factor 15)
- PRKAR2B (protein kinase cAMP-dependent type II regulatory subunit beta)
- CDK4 (cyclin dependent kinase 4)
- IL1B (interleukin 1 beta)
- NEFL (neurofilament light chain)
- TNF (tumor necrosis factor)
- GHRL (ghrelin and obestatin prepropeptide)
- INHBB (inhibin subunit beta B)
- AKR1C3 (aldo-keto reductase family 1 member C3)
- OXT (oxytocin/neurophysin I prepropeptide)
- NTRK2 (neurotrophic receptor tyrosine kinase 2)
- MAOA (monoamine oxidase A)
- PLTP (phospholipid transfer protein)
- NR3C1 (nuclear receptor subfamily 3 group C member 1)
- PLN (phospholamban)
- SLC6A4 (solute carrier family 6 member 4)
- CARTPT (CART prepropeptide)
- STAT3 (signal transducer and activator of transcription 3)
- APOE (apolipoprotein E)
- NOS2 (nitric oxide synthase 2)
- CDKN1A (cyclin dependent kinase inhibitor 1A)
- IL10 (interleukin 10)
- LEP (leptin)
- ACE (angiotensin I converting enzyme)
- HIF1A (hypoxia inducible factor 1 subunit alpha)
- HTR2C (5-hydroxytryptamine receptor 2C)
- TSPO (translocator protein)
- CRHR1 (corticotropin releasing hormone receptor 1)
- TLR4 (toll like receptor 4)
- DCX (doublecortin)
- HCRT (hypocretin neuropeptide precursor)
- DEAF1 (DEAF1 transcription factor)
- CLOCK (clock circadian regulator)
- SYP (synaptophysin)
- CPB2 (carboxypeptidase B2)
- IGF1 (insulin like growth factor 1)
- SERPINE1 (serpin family E member 1)
- GRIN1 (glutamate ionotropic receptor NMDA type subunit 1)
- TGFB1 (transforming growth factor beta 1)
- NEWENTRY
- CYP2C19 (cytochrome P450 family 2 subfamily C member 19)
- GNB3 (G protein subunit beta 3)
